DNA ligase activity
Canis lupus familiaris, Gene Ontology annotations

Catalysis of the formation of a phosphodiester bond between the 3'-hydroxyl group at the end of one DNA chain and the 5'-phosphate group at the end of another. This reaction requires an energy source such as ATP or NAD+.

Identifier: GO:0003909
Parent terms: is a ligase activity, forming phosphoric ester bonds; is a catalytic activity, acting on DNA
Child terms with annotated genes: DNA ligase (ATP) activity (3)
Aspect: molecular function
Evidence codes: IEA electronic annotation

Genes annotated directly (3):
- LIG1 (DNA ligase 1): enables, IEA
- LIG3 (DNA ligase 3): enables, IEA
- LIG4 (DNA ligase 4): enables, IEA
